regulation of glycogen biosynthetic process
Sus scrofa, Gene Ontology annotations

Any process that modulates the frequency, rate or extent of the chemical reactions and pathways resulting in the formation of glycogen.

Identifier: GO:0005979
Synonyms: regulation of glycogen anabolism; regulation of glycogen biosynthesis; regulation of glycogen formation; regulation of glycogen synthesis
Parent terms: is a regulation of glucan biosynthetic process; is a regulation of glycogen metabolic process
Regulates: regulates glycogen biosynthetic process
Child terms with annotated genes: negative regulation of glycogen biosynthetic process (3); positive regulation of glycogen biosynthetic process (7)
Aspect: biological process
Evidence codes: IBA biological aspect of ancestor; IEA electronic annotation

Genes annotated directly (1):
- INSR (insulin receptor): involved in, IEA

Genes annotated directly: involved in, IBA (7):
PPP1R3A PPP1R3B PPP1R3C PPP1R3D PPP1R3E PPP1R3F PPP1R3G

Further genes annotated to more specific terms (10):
- DYRK2 (dual specificity tyrosine phosphorylation regulated kinase 2)
- ENPP1 (ectonucleotide pyrophosphatase/phosphodiesterase 1)
- EPM2AIP1 (EPM2A interacting protein 1)
- IGF1 (insulin like growth factor 1)
- INPP5K (inositol polyphosphate-5-phosphatase K)
- INS (insulin)
- IRS1 (insulin receptor substrate 1)
- IRS2 (insulin receptor substrate 2)
- PASK (PAS domain containing serine/threonine kinase)
- PTH (parathyroid hormone)
